Organism: Mus musculus
Source: miEAA, miRBase Family precursor

microRNAs (2):
mmu-mir-299b, mmu-mir-299a

microRNA set: mir-299
